Gene set: PMC308804__F4
Species: Homo sapiens
Database: Harmonizome dataset PFOCR Pathway Figure Associations 2024
Description: Visualizing protein interaction networks in HPRD (Pathway Figure Optical Character Recognition, )
Study: PMC308804
Link: https://pfocr.wikipathways.org/figures/PMC308804__F4.html
Set type: pathway
Association: protein-pathway associations extracted from figures in published literature
Measurement: association by literature curation

Genes (14):
CAPS CEBPB CRK CRKL DRD3 GRB2 KDR LCK MAPK14 NEB OPRK1 SOS1 SRC SYK
